Disease: OCULOGASTROINTESTINAL NEURODEVELOPMENTAL SYNDROME
Species: Rattus norvegicus
Database: Rat Genome Database disease ontology annotations
Description: This is a disease characterized by microphthalmia and/or coloboma in association with other congenital anomalies, including imperforate anus, horseshoe kidney, astructural cardiac defects, deafness, and severe developmental delay.
Identifier: DOID:9001664
Synonyms: CAPN15-related condition; OGIN
Parent terms: is a Neurodevelopmental Disorders; is a Eye Abnormalities
Evidence codes: ISO sequence orthology

Genes annotated directly (1):
- Capn15 (calpain 15): ISO from OMIM; ISO from ClinVar PMID:25741868
